# ZEB2 (zinc finger E-box binding homeobox 2)

Organism: Homo sapiens
Source: TransmiR v3, ChIP-seq

Level 1: binding at a predicted promoter (68):
- hsa-mir-12128
- hsa-mir-6129
- hsa-mir-7159
- hsa-mir-7-3
- hsa-mir-4530
- hsa-mir-6859-2
- hsa-mir-563
- hsa-mir-604
- hsa-mir-760
- hsa-mir-4519
- hsa-mir-6787
- hsa-mir-3691
- hsa-mir-4999
- hsa-mir-548al
- hsa-mir-3183
- hsa-mir-3124
- hsa-mir-144
- hsa-mir-1302-3
- hsa-mir-4638
- hsa-mir-1302-10
- hsa-mir-615
- hsa-mir-4706
- hsa-mir-6754
- hsa-mir-5004
- hsa-mir-337
- hsa-mir-5690
- hsa-mir-451a
- hsa-mir-7705
- hsa-mir-4485
- hsa-mir-9898
- hsa-mir-212
- hsa-mir-4508
- hsa-mir-4793
- hsa-mir-626
- hsa-mir-10398
- hsa-mir-11401
- hsa-mir-4517
- hsa-mir-4710
- hsa-mir-4658
- hsa-mir-4418
- hsa-mir-4435-1
- hsa-mir-6073
- hsa-mir-548s
- hsa-mir-6796
- hsa-mir-6501
- hsa-mir-3929
- hsa-mir-4257
- hsa-mir-4750
- hsa-mir-30d
- hsa-mir-8075
- hsa-mir-12136
- hsa-mir-10525
- hsa-mir-30b
- hsa-mir-4732
- hsa-mir-1296
- hsa-mir-6505
- hsa-mir-3128
- hsa-mir-665
- hsa-mir-6810
- hsa-mir-3134
- hsa-mir-938
- hsa-mir-671
- hsa-mir-3692
- hsa-mir-4761
- hsa-mir-548aw
- hsa-mir-132
- hsa-mir-10397
- hsa-mir-4489

Level 2: binding at a promoter supported by high-throughput data (83):
hsa-mir-2110, hsa-mir-3176, hsa-mir-4677, hsa-mir-182, hsa-mir-6834, hsa-mir-6769a, hsa-mir-6804, hsa-mir-1278, hsa-mir-6877, hsa-mir-6806, hsa-mir-6884, hsa-mir-6889, hsa-mir-1281, hsa-mir-1303, hsa-mir-559, hsa-mir-6785, hsa-mir-1914, hsa-mir-943, hsa-mir-6803, hsa-mir-1227, hsa-mir-6766, hsa-mir-6836, hsa-mir-4512, hsa-mir-191, hsa-mir-4745,
hsa-mir-630, hsa-mir-6751, hsa-mir-6802, hsa-mir-4295, hsa-mir-425, hsa-mir-33a, hsa-mir-183, hsa-mir-30c-1, hsa-mir-1236, hsa-mir-3607, hsa-mir-3654, hsa-mir-5587, hsa-mir-6748, hsa-mir-6789, hsa-mir-30e, hsa-mir-548k, hsa-mir-1539, hsa-mir-1273d, hsa-mir-215, hsa-mir-940, hsa-mir-3177, hsa-mir-6831, hsa-mir-6758, hsa-mir-6878, hsa-mir-6866,
hsa-mir-4482, hsa-mir-6780b, hsa-mir-4312, hsa-mir-6816, hsa-mir-647, hsa-mir-5047, hsa-mir-6879, hsa-mir-194-1, hsa-mir-6840, hsa-mir-6857, hsa-mir-5706, hsa-mir-5094, hsa-mir-4781, hsa-mir-624, hsa-mir-4666a, hsa-mir-6859-3, hsa-mir-6873, hsa-mir-6797, hsa-mir-611, hsa-mir-548o-2, hsa-mir-3653, hsa-mir-4721, hsa-mir-1909, hsa-mir-4738, hsa-mir-5009,
hsa-mir-320a, hsa-mir-3064, hsa-mir-3677, hsa-mir-6791, hsa-mir-5697, hsa-mir-632, hsa-mir-96, hsa-mir-1238
